Organism: Mus musculus
Source: Mouse Genome Informatics, Mammalian Phenotype annotations of single-gene genotypes

Genes whose perturbation gives this phenotype (19):
- Sirt3 (sirtuin 3): Sirt3<tm1.1Fwa>/Sirt3<tm1.1Fwa> PMID:21856199
- Bscl2 (BSCL2 lipid droplet biogenesis associated, seipin): Bscl2<tm1Geno>/Bscl2<tm1Geno> PMID:23680914
- Neu2 (neuraminidase 2): Neu2<em1Kyp>/Neu2<em1Kyp> PMID:35217678
- Lepr (leptin receptor): Lepr<db>/Lepr<db> PMID:19582570; Lepr<m5Btlr>/Lepr<m5Btlr> PMID:19582570; Lepr<tm1Jke>/Lepr<tm1Jke> PMID:22326958
- Ces1g (carboxylesterase 1G): Ces1g<tm1Reli>/Ces1g<tm1Reli> PMID:22806626
- Immt (inner membrane protein, mitochondrial): Immt<Gt(AW0256)Wtsi>/Immt<+> PMID:36974636
- Ncor2 (nuclear receptor co-repressor 2): Ncor2<tm1Rev>/Ncor2<tm1Rev> PMID:19066220; Ncor2<Gt(RRM275)Byg>/Ncor2<+> PMID:20371609
- Gyg1 (glycogenin 1): Gyg1<tm1a(KOMP)Wtsi>/Gyg1<tm1a(KOMP)Wtsi> PMID:28683291
- Gcgr (glucagon receptor): Gcgr<tm1Mjch>/Gcgr<tm1Mjch> PMID:25157166
- Oma1 (OMA1 zinc metallopeptidase): Oma1<tm1Otin>/Oma1<tm1Otin> PMID:22433842
- Ncoa3 (nuclear receptor coactivator 3): Ncoa3<tm1.1Bwo>/Ncoa3<tm1.1Bwo> PMID:20534466
- Fto (FTO alpha-ketoglutarate dependent dioxygenase): Fto<I367F>/Fto<I367F> PMID:19680540
- Cox7a2l (cytochrome c oxidase subunit 7A2 like): Cox7a2l<Gt(OST241316)Lex>/Cox7a2l<Gt(OST241316)Lex> PMID:23857330
- Ceacam2 (CEA cell adhesion molecule 2): Ceacam2<tm1Snaj>/Ceacam2<tm1Snaj> PMID:20381490
- Serpina3c (serine (or cysteine) peptidase inhibitor, clade A, member 3C): Serpina3c<em1Smoc>/Serpina3c<em1Smoc> PMID:35436587
- Foxo1 (forkhead box O1): Foxo1<tm2.1Dac>/Foxo1<tm2.1Dac> PMID:22055502
- Cspg4 (chondroitin sulfate proteoglycan 4): Cspg4<tm1Wbst>/Cspg4<tm1Wbst> PMID:22295099
- Pitrm1 (pitrilysin metallepetidase 1): Pitrm1<tm1a(KOMP)Wtsi>/Pitrm1<+> PMID:26697887
- Gm26330 (predicted gene, 26330): Gm26330<em1Liuq>/Gm26330<em1Liuq> PMID:37329887

Phenotype: decreased carbon dioxide production
reduction in the rate at which carbon dioxide leaves the blood and enters the alveolar gas
Identifier: MP:0008964
Synonyms: decreased carbon dioxide emission; reduced carbon dioxide emission
Parent terms: is a abnormal carbon dioxide production
